# myofibrillar myopathy 3

Organism: Rattus norvegicus
Source: Rat Genome Database disease ontology annotations
Evidence codes: ISO sequence orthology

A myofibrillar myopathy that has material basis in heterozygous mutation in the MYOT gene on chromosome 5q31.

Genes annotated directly (2):
- Fars2 (phenylalanyl-tRNA synthetase 2, mitochondrial): ISO from ClinVar PMID:25741868
- Myot (myotilin): ISO from OMIM; ISO from CTD PMID:15111675; ISO from ClinVar PMID:28492532

Identifier: DOID:0080094
Synonyms: autosomal dominant limb-girdle muscular dystrophy type 1A; autosomal dominant spheroid body myopathy; LGMD1; LGMD 1A; LGMD1A; limb-girdle muscular dystrophy due to myotilin deficiency
Parent terms: is a myofibrillar myopathy; is a autosomal dominant limb-girdle muscular dystrophy
